Organism: Mus musculus
Source: miEAA, GO Annotations indirect mature

microRNAs (68):
mmu-let-7b-5p, mmu-miR-10a-5p, mmu-miR-10b-5p, mmu-miR-1190, mmu-miR-1195, mmu-miR-1199-5p, mmu-miR-122-5p, mmu-miR-1306-5p, mmu-miR-139-5p, mmu-miR-15a-5p, mmu-miR-15b-5p, mmu-miR-16-5p, mmu-miR-181a-5p, mmu-miR-1906, mmu-miR-1907, mmu-miR-1934-5p, mmu-miR-1952, mmu-miR-195a-5p, mmu-miR-1968-5p, mmu-miR-210-3p, mmu-miR-214-3p, mmu-miR-23a-3p, mmu-miR-26a-5p, mmu-miR-27a-3p, mmu-miR-297a-5p,
mmu-miR-302a-3p, mmu-miR-302c-3p, mmu-miR-3086-3p, mmu-miR-3089-5p, mmu-miR-30e-5p, mmu-miR-322-5p, mmu-miR-329-3p, mmu-miR-339-5p, mmu-miR-343, mmu-miR-3473c, mmu-miR-3474, mmu-miR-362-3p, mmu-miR-463-3p, mmu-miR-466f-3p, mmu-miR-466g, mmu-miR-466h-5p, mmu-miR-466i-3p, mmu-miR-466j, mmu-miR-466m-3p, mmu-miR-466m-5p, mmu-miR-466n-5p, mmu-miR-466o-3p, mmu-miR-467a-5p, mmu-miR-467f, mmu-miR-497a-5p,
mmu-miR-503-5p, mmu-miR-509-5p, mmu-miR-5099, mmu-miR-5107-5p, mmu-miR-5135, mmu-miR-582-5p, mmu-miR-664-3p, mmu-miR-665-3p, mmu-miR-669m-3p, mmu-miR-669m-5p, mmu-miR-692, mmu-miR-698-3p, mmu-miR-706, mmu-miR-761, mmu-miR-804, mmu-miR-876-5p, mmu-miR-883a-5p, mmu-miR-9-5p

microRNA set: fertilization (GO:0009566)
